pancreatic ductal carcinoma
Drosophila melanogaster, Alliance of Genome Resources disease annotations

A pancreatic carcinoma located in the pancreatic duct.

Identifier: DOID:3587
Synonyms: ductal carcinoma of the pancreas; duct cell carcinoma of the pancreas; malignant neoplasm of duct of Wirsung; Pancreas Duct-Cell Carcinoma; Pancreas Duct-Cell Carcinomas; pancreatic ductal carcinomas
Parent terms: is a pancreatic carcinoma; is a Ductal Carcinoma
Child terms with annotated genes: pancreatic ductal adenocarcinoma (27)
Evidence codes: IEA electronic annotation

Associated genes (56):
- Acer (Angiotensin-converting enzyme-related): marker via orthology, IEA based on ACE (Hsa), ACE2 (Hsa)
- agt (O-6-alkylguanine-DNA alkyltransferase): marker via orthology, IEA based on MGMT (Hsa) | implicated via orthology, IEA based on MGMT (Hsa)
- Ance (Angiotensin converting enzyme): marker via orthology, IEA based on ACE (Hsa)
- Ance-2 (Ance-2): marker via orthology, IEA based on ACE (Hsa)
- Ance-3 (Ance-3): marker via orthology, IEA based on ACE (Hsa), ACE2 (Hsa)
- Ance-4 (Ance-4): marker via orthology, IEA based on ACE (Hsa)
- Ance-5 (Ance-5): marker via orthology, IEA based on ACE (Hsa)
- AnxB10 (Annexin B10): marker via orthology, IEA based on ANXA8 (Hsa)
- AnxB9 (Annexin B9): marker via orthology, IEA based on ANXA5 (Hsa)
- awd (abnormal wing discs): marker via orthology, IEA based on NME1 (Hsa)
- Calr (Calreticulin): marker via orthology, IEA based on CALR (Hsa)
- CCKLR-17D1 (Cholecystokinin-like receptor at 17D1): marker via orthology, IEA based on CCKAR (Hsa), CCKBR (Hsa)
- CCKLR-17D3 (Cholecystokinin-like receptor at 17D3): marker via orthology, IEA based on CCKAR (Hsa), CCKBR (Hsa)
- Cdk4 (Cyclin-dependent kinase 4): implicated via orthology, IEA based on CDK6 (Hsa)
- CG3355 (uncharacterized protein): marker via orthology, IEA based on TMPRSS3 (Hsa)
- CG4613 (uncharacterized protein): marker via orthology, IEA based on TMPRSS3 (Hsa)
- CycD (Cyclin D): marker via orthology, IEA based on CCND1 (Hsa)
- gig (gigas): marker via orthology, IEA based on TSC2 (Hsa)
- HDAC1 (Histone deacetylase 1): marker via orthology, IEA based on HDAC1 (Hsa)
- Hml (Hemolectin): marker via orthology, IEA based on MUC5AC (Hsa), MUC5B (Hsa); IEA based on MUC5AC (Hsa)
- InR (Insulin-like receptor): marker via orthology, IEA based on IGF1R (Hsa)
- Kdm2 (Lysine demethylase 2): marker via orthology, IEA based on KDM2B (Hsa)
- l(2)k09022 (lethal (2) k09022): implicated via orthology, IEA based on HEATR1 (Hsa)
- Mcm7 (Minichromosome maintenance 7): marker via orthology, IEA based on MCM7 (Hsa)
- Med (Medea): marker via orthology, IEA based on SMAD4 (Hsa)
- Meltrin (meltrin): marker via orthology, IEA based on ADAM8 (Hsa), ADAM9 (Hsa)
- Mnn1 (Menin 1): marker via orthology, IEA based on MEN1 (Hsa)
- Muc11A (Mucin 11A): implicated via orthology, IEA based on MUC1 (Hsa) | marker via orthology, IEA based on MUC1 (Hsa)
- Muc12Ea (Mucin 12Ea): implicated via orthology, IEA based on MUC1 (Hsa) | marker via orthology, IEA based on MUC1 (Hsa)
- nec (necrotic): marker via orthology, IEA based on SERPINA1 (Hsa)
- Nrg (Neuroglian): marker via orthology, IEA based on L1CAM (Hsa)
- Pc (Polycomb): marker via orthology, IEA based on CBX7 (Hsa)
- Psc (Posterior sex combs): marker via orthology, IEA based on BMI1 (Hsa)
- rl (rolled): implicated via orthology, IEA based on MAPK3 (Hsa)
- Sce (Sex combs extra): marker via orthology, IEA based on RNF2 (Hsa)
- smo (smoothened): implicated via orthology, IEA based on SMO (Hsa)
- sn (singed): marker via orthology, IEA based on FSCN1 (Hsa)
- Spn27A (Serpin 27A): marker via orthology, IEA based on SERPINA1 (Hsa)
- Spn28B (Serpin 28B): marker via orthology, IEA based on SERPINA1 (Hsa)
- Spn28Da (Serpin 28Da): marker via orthology, IEA based on SERPINA1 (Hsa)
- Spn28Db (Serpin 28Db): marker via orthology, IEA based on SERPINA1 (Hsa)
- Spn28Dc (Serpin 28Dc): marker via orthology, IEA based on SERPINA1 (Hsa)
- Spn28F (Serpin 28F): marker via orthology, IEA based on SERPINA1 (Hsa)
- Spn31A (Serpin 31A): marker via orthology, IEA based on SERPINA1 (Hsa)
- Spn38F (Serpin 38F): marker via orthology, IEA based on SERPINA1 (Hsa)
- Spn42Dd (Serpin 42Dd): marker via orthology, IEA based on SERPINA1 (Hsa)
- Spn43Aa (Serpin 43Aa): marker via orthology, IEA based on SERPINA1 (Hsa)
- Spn47C (Serpin 47C): marker via orthology, IEA based on SERPINA1 (Hsa)
- Spn53F (Serpin 53F): marker via orthology, IEA based on SERPINA1 (Hsa)
- Spn55B (Serpin 55B): marker via orthology, IEA based on SERPINA1 (Hsa)
- Spn88Ea (Serpin 88Ea): marker via orthology, IEA based on SERPINA1 (Hsa)
- Spn88Eb (Serpin 88Eb): marker via orthology, IEA based on SERPINA1 (Hsa)
- toy (twin of eyeless): marker via orthology, IEA based on PAX6 (Hsa)
- Tsp (Thrombospondin): marker via orthology, IEA based on THBS1 (Hsa) | implicated via orthology, IEA based on THBS1 (Hsa)
- usp (ultraspiracle): marker via orthology, IEA based on RXRA (Hsa)
- Vhl (von Hippel-Lindau): implicated via orthology, IEA based on VHL (Hsa)

Further genes annotated to more specific terms (23):
Got1 Ptp4E Ras85D Hsc70-4 Rac1 CG32750 Hsc70-1 CG31482 Rac2 vanin-like Pld Rala CycE p53 eEF5 Pi3K21B babo E2f1 Btnd Psi Ptp10D Smox CG32751
